Organism: Homo sapiens
Source: Enrichr library Reactome 2022
Set type: genes taking part in a curated pathway
Resource: https://reactome.org/download-data

Genes (16):
PRKACB, PRKACG, PRKCA, PRKG1, RAP1A, RAP1B, RAP1GAP, RAP1GAP2, RAPGEF3, RAPGEF4, RASGRP1, RASGRP2, RNASE3, SIPA1, YWHAB, YWHAZ

Gene list: Rap1 Signaling R-HSA-392517
